Organism: Rattus norvegicus
Source: miEAA, GO Annotations indirect mature

microRNAs (39):
rno-miR-34a-3p, rno-miR-212-3p, rno-miR-142-5p, rno-miR-125a-3p, rno-miR-222-3p, rno-miR-378a-3p, rno-miR-103-3p, rno-miR-30c-5p, rno-miR-101a-3p, rno-miR-125a-5p, rno-miR-221-3p, rno-miR-107-3p, rno-miR-320-3p, rno-miR-203a-3p, rno-miR-29a-3p, rno-miR-152-3p, rno-miR-133a-3p, rno-miR-139-5p, rno-miR-132-3p, rno-miR-378a-5p, rno-miR-199a-5p, rno-miR-455-5p, rno-miR-182, rno-miR-30e-5p, rno-miR-145-5p,
rno-miR-133b-3p, rno-miR-26b-5p, rno-miR-1-3p, rno-miR-31a-5p, rno-miR-27a-5p, rno-miR-30a-5p, rno-miR-19b-3p, rno-miR-451-5p, rno-miR-290, rno-miR-126a-5p, rno-miR-144-3p, rno-miR-126a-3p, rno-miR-322-5p, rno-miR-24-3p

microRNA set: intracellular membrane-bounded organelle (GO:0043231)
